Pathway: Glucosylceramide biosynthesis (GLUCEB)
Species: Drosophila melanogaster
Database: FlyBase metabolic pathways
Identifier: FBgg0002149
Parent terms: subgroup of Glycoconjugate metabolism (GLYCJM)

Members (9):
- egh (egghead)
- beta4GalNAcTB (beta1,4-N-acetylgalactosaminyltransferase B)
- GlcAT-P (Glucuronyltransferase P)
- brn (brainiac)
- beta4GalNAcTA (beta1,4-N-acetylgalactosaminyltransferase A)
- GABPI (beta4GalNAcTB pilot)
- GlcAT-S (Glucuronyltransferase S)
- GlcT (Glucosylceramide synthase)
- alpha4GT1 (alpha1,4-galactosyltransferase 1)
